Structure: pharyngeal neuron
Species: Caenorhabditis elegans
Database: Alliance of Genome Resources curated wild-type expression
Description: neuron of the pharyngeal nervous system.
Identifier: WBbt:0005439
Parent terms: is a neuron; is a pharyngeal cell; part of pharyngeal nervous system
Child terms with annotated genes: MC neuron (32); MI neuron (38); NSM (77); pharyngeal interneuron (120); pharyngeal motor neuron (113)

Genes expressed here (163):
- ipla-1: (Nematoda Life Stage, in situ reporter) PMID:15338614
- let-754: (Nematoda Life Stage, in situ reporter) PMID:15338614
- rsbp-1: (Nematoda Life Stage, in situ reporter) PMID:21611156; (Nematoda Life Stage, in situ reporter) PMID:19923320
- ztf-2: (Nematoda Life Stage, in situ reporter) PMID:16777607
- sacm-1L: (Nematoda Life Stage, in situ reporter) PMID:24058822
- T28D6.4: (Nematoda Life Stage, in situ reporter) PMID:15338614
- ins-10 (INSulin related): (Nematoda Life Stage, in situ reporter) PMID:23539137
- rig-6: (Nematoda Life Stage, expression assay) PMID:35324425
- T27A8.2: (Nematoda Life Stage, in situ reporter) PMID:17244357
- srab-4: (Nematoda Life Stage, in situ reporter) PMID:15338614
- nhr-71: (Nematoda Life Stage, in situ reporter) PMID:17244357
- mai-2: (Nematoda Life Stage, in situ reporter) PMID:15338614
- snx-1: (Nematoda Life Stage, in situ reporter) PMID:15338614
- eya-1: (adult Ce, expression assay) PMID:35324425; (larva Ce, expression assay) PMID:35324425
- shl-1: (Nematoda Life Stage, in situ reporter) PMID:16899454
- clh-6: (Nematoda Life Stage, in situ reporter) PMID:15338614
- tent-5: (Nematoda Life Stage, in situ reporter) PMID:15338614
- cysl-1: (Nematoda Life Stage, in situ reporter) PMID:22405203
- ins-1: (Nematoda Life Stage, in situ reporter) PMID:23539137; (Nematoda Life Stage, in situ reporter) PMID:11274053
- nlp-24: (Nematoda Life Stage, in situ reporter) PMID:11717458
- mig-10: (Nematoda Life Stage, in situ reporter) PMID:15338614
- nmgp-1: (adult hermaphrodite Ce, in situ reporter) PMID:34816431
- oct-1: (Nematoda Life Stage, in situ reporter) PMID:15338614
- cdc-25.4: (Nematoda Life Stage, in situ reporter) PMID:27770028
- unc-44 (AO66 ankyrin;Ankyrin-2;Trans-sialidase;UNC-44;ZU5 domain-containing protein): (Nematoda Life Stage, in situ reporter) PMID:15338614
- nlp-3: (Nematoda Life Stage, in situ reporter) PMID:10676452
- nhr-62: (Nematoda Life Stage, in situ reporter) PMID:23935515
- abt-4: (Nematoda Life Stage, in situ reporter) PMID:15338614
- F18H3.1: (Nematoda Life Stage, in situ reporter) PMID:24098140
- nlp-21: (Nematoda Life Stage, in situ reporter) PMID:11717458
- ceh-74: (Nematoda Life Stage, in situ reporter) PMID:15338614
- mcm-2: (Nematoda Life Stage, in situ reporter) PMID:15338614
- spg-20: (Nematoda Life Stage, in situ reporter) PMID:15338614
- R11H6.5: (Nematoda Life Stage, in situ reporter) PMID:24098140
- snf-5: (Nematoda Life Stage, in situ reporter) PMID:23580723
- glb-6: (Nematoda Life Stage, in situ reporter) PMID:11997343
- pnc-1: (Nematoda Life Stage, in situ reporter) PMID:19820182
- aat-1: (Nematoda Life Stage, in situ reporter) PMID:15338614
- olrn-1: (Nematoda Life Stage, in situ reporter) PMID:17251413
- slc-17.3 (putative transporter slc-17.3): (Nematoda Life Stage, in situ reporter) PMID:15338614
- gly-2: (Nematoda Life Stage, in situ reporter) PMID:11937505
- inx-8: (Nematoda Life Stage, immunohistochemistry) PMID:25195067
- nhr-207: (Nematoda Life Stage, in situ reporter) PMID:20460175
- R11.3 (Cilia- and flagella-associated protein 206): (Nematoda Life Stage, in situ reporter) PMID:15338614
- nlp-8: (Nematoda Life Stage, in situ reporter) PMID:10676452; (Nematoda Life Stage, in situ reporter) PMID:11717458
- ins-26 (INSulin related): (Nematoda Life Stage, in situ reporter) PMID:23539137
- mob-4 (MOB-like protein phocein): (adult Ce, in situ reporter) PMID:34428327
- ife-4 (Eukaryotic translation initiation factor 4E-4): (Nematoda Life Stage, in situ reporter) PMID:15601834
- C10C6.7: (Nematoda Life Stage, in situ reporter) PMID:26949257
- flp-13: (Nematoda Life Stage, in situ reporter) PMID:25264253
- unc-77: (Nematoda Life Stage, in situ reporter) PMID:17350263
- ceh-28: (Nematoda Life Stage, in situ reporter) PMID:15338614
- pamn-1: (Nematoda Life Stage, in situ reporter) PMID:15338614
- fath-1: (Nematoda Life Stage, in situ reporter) PMID:15338614
- mksr-1: (Nematoda Life Stage, in situ reporter) PMID:15338614
- nlp-15: (Nematoda Life Stage, in situ reporter) PMID:10676452
- ttx-3: (Nematoda Life Stage, in situ reporter) PMID:11493519
- pha-4: (Nematoda Life Stage, immunohistochemistry) PMID:9584117; (larva Ce, expression assay) PMID:35324425; 1 more
- aakg-5: (Nematoda Life Stage, in situ reporter) PMID:24516399
- mthf-1: (Nematoda Life Stage, in situ reporter) PMID:29858166; (Nematoda Life Stage, in situ reporter) PMID:15338614
- rsp-1: (Nematoda Life Stage, in situ reporter) PMID:8398155
- cca-1: (Nematoda Life Stage, in situ reporter) PMID:15914662
- ins-8: (Nematoda Life Stage, in situ reporter) PMID:23539137
- unc-122: (Nematoda Life Stage, in situ reporter) PMID:15338614
- nlp-19: (Nematoda Life Stage, in situ reporter) PMID:11717458
- abcf-3: (Nematoda Life Stage, in situ reporter) PMID:25101958
- K11H12.7: (adult Ce, in situ reporter) PMID:20226563; (larva Ce, in situ reporter) PMID:20226563
- aak-2: (Nematoda Life Stage, in situ reporter) PMID:24516399
- ins-15: (Nematoda Life Stage, in situ reporter) PMID:23539137
- dct-13: (Nematoda Life Stage, in situ reporter) PMID:17244357
- anat-1: (Nematoda Life Stage, in situ reporter) PMID:15338614
- sru-17: (Nematoda Life Stage, in situ reporter) PMID:29293491
- sra-10: (Nematoda Life Stage, in situ reporter) PMID:7585938; (Nematoda Life Stage, in situ reporter) PMID:15338614
- rund-1 (RUN domain-containing protein): (Nematoda Life Stage, in situ reporter) PMID:15338614
- ins-4: (Nematoda Life Stage, in situ reporter) PMID:23539137
- ccdc-149: (Nematoda Life Stage, in situ reporter) PMID:15780142
- sra-11: (Nematoda Life Stage, in situ reporter) PMID:29293491; (Nematoda Life Stage, in situ reporter) PMID:7585938
- slc-46A: (Nematoda Life Stage, in situ reporter) PMID:17244357
- nhr-239: (Nematoda Life Stage, in situ reporter) PMID:22690911
- aptf-1: (Nematoda Life Stage, in situ reporter) PMID:17244357
- golg-2: (Nematoda Life Stage, in situ reporter) PMID:24098140
- dbl-1: (Nematoda Life Stage, in situ reporter) PMID:9847238; (Nematoda Life Stage, in situ reporter) PMID:10021351
- fkh-10 (Fork-head domain-containing protein): (Nematoda Life Stage, in situ reporter) PMID:12568714
- htrl-1 (HtrL domain containing): (Nematoda Life Stage, expression assay) PMID:35324425
- nlp-13: (Nematoda Life Stage, in situ reporter) PMID:10676452
- mask-1: (Nematoda Life Stage, in situ reporter) PMID:15338614
- clp-1: (Nematoda Life Stage, in situ reporter) PMID:15338614
- hnd-1: (Nematoda Life Stage, in situ reporter) PMID:15338614
- fbxa-57: (Nematoda Life Stage, in situ reporter) PMID:15338614
- ceh-22: (Nematoda Life Stage, in situ reporter) PMID:11783006
- hrpc-1: (Nematoda Life Stage, in situ reporter) PMID:17244357
- Y73F8A.5: (Nematoda Life Stage, in situ reporter) PMID:15338614
- ets-5: (Nematoda Life Stage, in situ reporter) PMID:17244357
- pkc-2: (Nematoda Life Stage, northern) PMID:9045693
- stn-1: (Nematoda Life Stage, in situ reporter) PMID:15338614
- ins-36: (Nematoda Life Stage, in situ reporter) PMID:23539137
- frl-1: (Nematoda Life Stage, in situ reporter) PMID:15338614
- sams-5: (Nematoda Life Stage, in situ reporter) PMID:15338614
- glb-18: (Nematoda Life Stage, in situ reporter) PMID:15338614
- abf-2: (Nematoda Life Stage, in situ reporter) PMID:11772394
- nte-1: (Nematoda Life Stage, in situ reporter) PMID:15338614
- tbx-2: (Nematoda Life Stage, in situ reporter) PMID:16701625; (Nematoda Life Stage, in situ reporter) PMID:17005176
- inx-9: (Nematoda Life Stage, immunohistochemistry) PMID:25195067
- ppk-1: (Nematoda Life Stage, in situ reporter) PMID:15338614
- pptr-2 (Serine/threonine protein phosphatase 2A regulatory subunit): (Nematoda Life Stage, in situ reporter) PMID:15338614
- slo-1: (Nematoda Life Stage, in situ reporter) PMID:16651552
- unc-73: (Nematoda Life Stage, in situ reporter) PMID:9529254
- ins-28: (Nematoda Life Stage, in situ reporter) PMID:23539137
- vav-1: (Nematoda Life Stage, in situ reporter) PMID:16213217
- bltp-2: (Nematoda Life Stage, in situ reporter) PMID:15338614
- mpz-1: (Nematoda Life Stage, in situ reporter) PMID:30417267
- btbd-10: (Nematoda Life Stage, in situ reporter) PMID:11997343
- unc-64: (Nematoda Life Stage, immunohistochemistry) PMID:9614171
- mir-34: (Nematoda Life Stage, in situ reporter) PMID:29481550
- aakb-1 (5'-AMP-activated protein kinase subunit beta-1): (Nematoda Life Stage, in situ reporter) PMID:24516399
- aakg-4: (Nematoda Life Stage, in situ reporter) PMID:24516399
- faah-1: (Nematoda Life Stage, in situ reporter) PMID:21562563
- nlp-18: (Nematoda Life Stage, in situ reporter) PMID:11717458
- klp-20: (Nematoda Life Stage, in situ reporter) PMID:15338614
- cdc-25.2: (Nematoda Life Stage, in situ reporter) PMID:15338614
- rpa-2: (Nematoda Life Stage, in situ reporter) PMID:17244357
- akt-2: (Nematoda Life Stage, in situ reporter) PMID:9716402
- nlp-10 (Neuropeptide-Like Protein): (Nematoda Life Stage, in situ reporter) PMID:11717458
- kin-36: (Nematoda Life Stage, expression assay) PMID:35324425
- unc-17: (Nematoda Life Stage, immunohistochemistry) PMID:8342028
- str-123: (Nematoda Life Stage, in situ reporter) PMID:29293491
- ins-11: (Nematoda Life Stage, in situ reporter) PMID:23539137
- ral-1: (Nematoda Life Stage, in situ reporter) PMID:15338614
- cam-1: (Nematoda Life Stage, in situ reporter) PMID:10556063
- akt-1: (Nematoda Life Stage, in situ reporter) PMID:9716402
- ins-18: (Nematoda Life Stage, in situ reporter) PMID:23539137
- gcn-1: (Nematoda Life Stage, in situ reporter) PMID:25101958
- nonu-1: (Nematoda Life Stage, in situ reporter) PMID:15338614
- nlp-20: (Nematoda Life Stage, in situ reporter) PMID:11717458
- srh-127 (Serpentine Receptor, class H): (Nematoda Life Stage, in situ reporter) PMID:29293491
- wht-2: (Nematoda Life Stage, in situ reporter) PMID:15338614
- srab-14: (Nematoda Life Stage, in situ reporter) PMID:15338614
- mfsd-6 (Major facilitator superfamily associated domain-containing protein): (Nematoda Life Stage, in situ reporter) PMID:15338614
- hex-1: (Nematoda Life Stage, in situ reporter) PMID:17636254
- nhr-208: (Nematoda Life Stage, in situ reporter) PMID:20460175
- vab-8 (Kinesin-like protein vab-8): (Nematoda Life Stage, immunohistochemistry) PMID:9581759
- ins-17: (Nematoda Life Stage, in situ reporter) PMID:23539137
- gcc-1: (Nematoda Life Stage, in situ reporter) PMID:15338614; (Nematoda Life Stage, in situ reporter) PMID:17712020
- exc-7 (RRM domain-containing protein): (newly molted young adult hermaphrodite Ce, expression assay) PMID:32550450
- mps-3: (Nematoda Life Stage, in situ reporter) PMID:15799965
- siah-1: (Nematoda Life Stage, in situ reporter) PMID:15338614
- ceh-34: (all stages Ce, expression assay) PMID:35324425
- srxa-5: (Nematoda Life Stage, in situ reporter) PMID:19875417
- akir-1: (Nematoda Life Stage, in situ reporter) PMID:15338614
- lat-1: (Nematoda Life Stage, in situ reporter) PMID:15296755
- bro-1: (Nematoda Life Stage, in situ reporter) PMID:17933794
- nca-2: (Nematoda Life Stage, in situ reporter) PMID:17350263
- ztf-1: (Nematoda Life Stage, in situ reporter) PMID:16777607
- ins-5: (Nematoda Life Stage, in situ reporter) PMID:23539137
- rig-3: (Nematoda Life Stage, expression assay) PMID:35324425
- gei-8: (Nematoda Life Stage, in situ reporter) PMID:23484030
- F27D4.6: (Nematoda Life Stage, in situ reporter) PMID:17244357
- dyn-1: (Nematoda Life Stage, immunohistochemistry) PMID:9802908; (Nematoda Life Stage, in situ reporter) PMID:24910101
- jamp-1: (Nematoda Life Stage, in situ reporter) PMID:24098140
- grd-5 (Ground-like domain-containing protein): (Nematoda Life Stage, in situ reporter) PMID:17076889
- istr-1: (Nematoda Life Stage, in situ reporter) PMID:15338614
- dog-1: (Nematoda Life Stage, in situ reporter) PMID:15338614
- ins-7: (Nematoda Life Stage, in situ reporter) PMID:23539137

Further genes annotated to more specific terms (184):
acc-1, ace-2, acr-15, aho-3, ahr-1, alr-1, aqp-5, bas-1, cat-1, cat-4, ced-3, ceh-100, ceh-14, ceh-18, ceh-19, ceh-2, ceh-20, ceh-21, ceh-27, ceh-30, ceh-32, ceh-38, ceh-39, ceh-41, ceh-44,
ceh-45, ceh-48, ceh-53, ceh-54, ceh-58, ceh-6, ceh-7, ceh-79, ceh-82, ceh-88, ceh-89, che-3, cho-1, ckr-1, ddn-1, del-3, del-7, dkf-1, dkf-2, dop-3, dop-4, dop-5, eat-20, eat-4, egl-17,
egl-18, egl-19, egl-36, egl-46, F41C3.8, fax-1, flp-1, flp-15, flp-17, flp-18, flp-2, flp-21, flp-26, flp-32, flp-34, flp-4, flp-5, flp-6, frpr-18, frpr-4, frpr-7, gar-3, gfi-1, glc-3, glr-2,
glr-7, glr-8, goa-1, gon-14, gpa-1, gpa-18, gpa-2, gpla-1, gur-3, his-9, hlh-1, hlh-14, hlh-2, hlh-3, hst-3.1, idpp-15, ins-27, inx-12, inx-13, inx-19, inx-3, inx-5, inx-7, irx-1, kal-1,
lgc-38, lim-7, lin-11, lin-41, lite-1, lury-1, mgl-1, mgl-2, mgl-3, mir-234, mnm-2, mod-5, ncam-1, ncr-1, nhr-50, nhr-84, npr-1, npr-19, npr-22, npr-6, nsy-7, ntc-1, ntr-1, odr-1, pac-1,
paqr-2, pdfr-1, pezo-1, pfk-1.1, pha-2, phip-1, plr-1, prdx-2, pros-1, ptps-1, qdpr-1, ric-19, rict-1, rig-1, rig-5, scd-2, ser-2, ser-4, ser-7, smoc-1, sng-1, spp-12, sptf-3, sqr-1, srb-16,
sri-18, srsx-30, srx-22, str-97, syg-1, tba-2, ten-1, tmc-1, tor-2, tph-1, trh-1, trxr-1, tsp-17, ttx-1, twk-46, tyra-2, unc-103, unc-129, unc-32, unc-4, unc-46, unc-47, unc-53, unc-6, unc-62,
unc-7, unc-8, unc-86, unc-9, vab-15, xrn-2, zag-1, zfh-2, zig-4
